GO term: embryonic limb morphogenesis
Species: Rattus norvegicus
Database: Gene Ontology annotations
Description: The process, occurring in the embryo, by which the anatomical structures of the limb are generated and organized. A limb is an appendage of an animal used for locomotion or grasping.
Identifier: GO:0030326
Parent terms: is a limb morphogenesis; is a embryonic appendage morphogenesis
Child terms with annotated genes: embryonic forelimb morphogenesis (36); embryonic hindlimb morphogenesis (35); embryonic skeletal limb joint morphogenesis (3); embryonic digit morphogenesis (74)
Aspect: biological process
Evidence codes: IEA electronic annotation; IEP expression pattern; ISO sequence orthology; ISS sequence or structural similarity; NAS non-traceable author statement

Genes annotated directly (13):
- En1 (engrailed homeobox 1): acts upstream of or within, ISO | involved in, ISO
- Fras1 (Fraser extracellular matrix complex subunit 1): acts upstream of or within, ISO | involved in, IEA
- Frem2 (FRAS1 related extracellular matrix 2): involved in, IEA
- Jag2 (jagged canonical Notch ligand 2): involved in, NAS PMID:8948600
- Mbnl1 (muscleblind-like splicing regulator 1): involved in, ISO
- Megf8 (multiple EGF-like-domains 8): involved in, ISS; ISO
- Mustn1 (musculoskeletal, embryonic nuclear protein 1): involved in, IEP PMID:14718386
- Prickle1 (prickle planar cell polarity protein 1): involved in, ISO
- Shh (sonic hedgehog signaling molecule): acts upstream of or within, ISO | involved in, ISS
- Sp8 (Sp8 transcription factor): acts upstream of or within, ISO | involved in, ISO
- Sp9 (Sp9 transcription factor): involved in, IEA; ISO
- Tbx5 (T-box transcription factor 5): acts upstream of or within, ISO | involved in, ISS; ISO
- Tgfb2 (transforming growth factor, beta 2): involved in, ISO

Genes annotated directly: acts upstream of or within, ISO (52):
Acd, Aldh1a2, Alx1, Bmp4, Bmp7, C2cd3, Chst11, Cyp26b1, Dicer1, Dkk1, Dlx5, Dlx6, Dync2h1, Fbn2, Fgf4, Fgf9, Fgfr1, Gdf5, Gja5, Gli3, Grem1, Hnf1a, Hoxa10, Hoxa11, Hoxc10,
Hoxd10, Hoxd11, Hoxd13, Lef1, Lrp4, Lrp6, Mosmo, Msx1, Msx2, Notch1, Notch2, Pbx1, Pbx2, Prrx1, Prrx2, Psen1, Psen2, Ptch1, Sall4, Shox2, Ski, Tbx4, Tp63, Twist1, Wdr19,
Wnt5a, Wnt7a

Further genes annotated to more specific terms (83):
Ihh, Gnas, Wnt3, Nipbl, Bmpr1a, Map3k20, Med1, Ece1, Hdac1, Fuz, Pitx1, Rarb, Tbx3, Rab23, Hoxd9, Grhl2, Mks1, Intu, Osr2, Gas1, Mycn, Hoxa13, Osr1, Ror2, Smarca4,
Tmem231, Tbx2, Alx3, Gna12, B9d1, Ift88, Zbtb16, Sfrp2, Gli2, Fbxw4, Cnpy4, Reck, Hdac2, Ift122, Crabp2, Pitx2, Fzd6, Tulp3, Rpgrip1l, Cplane1, Rspo2, Fgf8, Tfap2a, Mmp13, Smad4,
Runx2, Tmem107, Sall1, Lnpk, Ttbk2, Aff3, Hand2, Lrp5, Flvcr1, Bpnt2, Ift52, Hoxc11, Ctnnb1, Gja1, Bcl2l11, Alx4, Rdh10, Mecom, Gnaq, Bax, Ift54, Rarg, Hoxd12, Gpc3, Chd7,
Tbc1d32, Wdpcp, Nog, Hoxa9, Lmbr1, Ift140, Cacna1c, Wnt9a
